Organism: Homo sapiens
Source: Enrichr library PhenGenI Association 2021
Set type: genes mapped to variants associated with a trait
Resource: https://www.ncbi.nlm.nih.gov/gap/phegeni

Genes (14):
ACADL, ACADM, CARINH, KRT8P28, MIR3936HG, PPID, PPP1R3A, RPL29P5, SLC16A9, SLC22A16, SLC22A4, SLC22A5, SMIM30, THEM4

Gene set: Acylcarnitine
